# protein tyrosine kinase inhibitor activity

Organism: Sus scrofa
Source: Gene Ontology annotations
Aspect: molecular function
Evidence codes: IBA biological aspect of ancestor; IEA electronic annotation; ISS sequence or structural similarity

Stops, prevents or reduces the activity of a protein tyrosine kinase.

Genes annotated directly (5):
- CEP43 (centrosomal protein 43): enables, IEA
- DUSP22 (dual specificity phosphatase 22): enables, IEA
- IBTK (inhibitor of Bruton tyrosine kinase): enables, IBA; IEA
- PTPRC (protein tyrosine phosphatase receptor type C): enables, IEA
- RACK1 (receptor for activated C kinase 1): enables, ISS; IEA

Further genes annotated to more specific terms (2):
- PTPRB (protein tyrosine phosphatase receptor type B)
- HYAL2 (hyaluronidase 2)

Identifier: GO:0030292
Parent terms: is a protein kinase inhibitor activity
Child terms with annotated genes: transmembrane receptor protein tyrosine kinase inhibitor activity (1); receptor signaling protein tyrosine kinase inhibitor activity (1)
